SIN3B 21632747 ChIP-Seq MESCs Mouse (part 2 of 2)
Mus musculus, Enrichr library ChEA 2022

Study: PMID:21632747
Set type: target genes near binding peaks of a transcription factor in ChIP experiments
Resource: https://maayanlab.cloud/chea3/

Genes, continued:
Med8, Med9, Mei1, Meis1, Meis3, Melk, Metap1d, Mettl1, Mettl13, Mettl14, Mettl21a, Mex3a, Mex3b, Mfap3, Mfap3l, Mff, Mfn1, Mfng, Mfrp, Mfsd1, Mfsd11, Mga, Mgat3, Mgmt, Mib1,
Mib2, Micall1, Mid1ip1, Mink1, Mipep, Mis18bp1, Mkln1, Mknk1, Mks1, Mlc1, Mlec, Mlf1, Mllt11, Mllt6, Mlxip, Mmaa, Mmel1, Mmp24, Mms22l, Mnt, Mnx1, Moap1, Mocs3, Mgat1, Mogat1, Mon1b,
Morc1, Morc3, Morf4l1, Morn1, Morn2, Morn5, Pfn2, Mpp4, Mpst, Mras, Mrm1, Mrpl10, Mrpl11, Mrpl12, Mrpl17, Mrpl2, Mrpl20, Mrpl22, Mrpl23, Mrpl33, Mrpl34, Mrpl39, Mrpl44, Mrpl45, Mrpl52,
Mrpl53, Mrpl55, Mrpl9, Mrps18a, Mrps2, Mrps21, Mrps27, Mrps31, Mrps33, Mrps5, Mrps9, Msl1, Msl2, Mst1, Msx2, Mta2, Mta3, Mtch1, Psap, Mtch2, Mtf1, Mtf2, Mtg1, Mthfd1, Mthfd1l, Mthfr,
Mtmr12, Mtmr6, Mtmr9, Mtor, Mtpn, Mtus2, Mtx2, Mul1, Mvk, Mxi1, Mybbp1a, Mycbp, Mycn, Myct1, Myg1, Myh10, Myh3, Myl2, Myo18a, Myo18b, Myo1a, Myo1c, Myo1e, Myo1d, Myod1, Myom2,
Myoz1, Myoz2, Mypn, Mypop, Myt1, Myt1l, Mzf1, Mzt1, N4bp1, Naa11, Naa20, Naa40, Nae1, Nagk, Nagpa, Nanog, Nap1l1, Napa, Napepld, Napg, Nat8l, Nav1, Nbn, Nbr1, Ncam1,
Ncam2, Ncan, Ncapd2, Ncbp2, Nceh1, Ncln, Ncoa3, Ncs1, Ndel1, Ndrg1, Ndrg4, Ndufa13, Ndufa8, Ndufaf3, Ndufaf4, Ndufb10, Ndufb3, Ndufb5, Ndufs5, Ndufv1, Ndufv2, Ndufv3, Nedd9, Nefl, Nefm,
Nek1, Nek10, Nek11, Nek2, Nek4, Nes, Neto1, Neurl3, Neurl4, Neurod1, Neurod2, Neurod4, Neurog1, Neurog3, Nf2, Nfat5, Nfatc2ip, Nfatc3, Nfatc4, Nrf1, Nfic, Nfix, Nfkb2, Nfkbia, Nfu1,
Nfx1, Ngdn, Ngrn, Nhlrc1, Nhlrc2, Nhp2, Nif3l1, Nip7, Nkapl, Nkiras2, Nkpd1, Nkx2-1, Nkx2-3, Nkx3-2, Nkx6-1, Nkx6-2, Nlrc4, Nlrc5, Nlrp6, Nmb, Nme1, Nme6, Nmnat2, Nmnat3, Nms,
Nmt1, Nmur2, Nob1, Nodal, Nol10, Nol12, Arc, Nol3, Nol4, Nol7, Nol8, Nol9, Nolc1, Nom1, Nop14, Nop2, Nos1, Notch1, Notch2, Notch3, Nova2, Npat, Npc1l1, Npdc1, Npepps, Nphp4,
Nphs2, Npm1, Nppa, Nppb, Nppc, Npr1, Nptx1, Nptx2, Nptxr, Nr1d1, Nr1h2, Nr1h3, Nr2e1, Nr2f1, Nr2f2, Nr4a1, Nr4a2, Nr4a3, Nr5a1, Sf1, Nr6a1, Nrbp2, Nrcam, Nrg2, Nrip1, Nrm,
Nrn1, Nrn1l, Nrp2, Nrsn1, Nrxn1, Nrxn2, Nrxn3, Nsdhl, Nsf, Nsfl1c, Nsmce1, Nsmce2, Nsun2, Nsun3, Nt5m, Nthl1, Ntm, Ntn3, Ntsr2, Nuak2, Nubpl, Nudcd3, Nudt13, Nudt2, Nudt5,
Nudt9, Numb, Nup155, Nup188, Nup210, Nup214, Nup93, Nutf2, Nwd1, Nxph1, Nxph2, Nxph3, Oat, Ocm, Odf2, Odf2l, Ogdhl, Ogfod1, Olfm3, Olfm4, Olfml2a, Olig2, Oma1, Onecut1, Onecut2,
Onecut3, Opa1, Oprd1, Orai3, Orc6, Ormdl3, Osbpl10, Osbpl2, Osbpl3, Oscp1, Osr1, Osr2, Otof, Otop3, Otor, Otp, Otub1, Otud1, Otud4, Otud6b, Otx1, Oxa1l, Oxct1, Oxnad1, P2rx6,
P4ha1, Pacrgl, Pacsin1, Pafah2, Pah, Pak1ip1, Pak2, Pank3, Paox, Papola, Pappa, Paqr5, Paqr9, Pard6a, Pard6b, Park7, Parp10, Parp14, Parp4, Pask, Pax2, Pax4, Pax5, Pax6, Pax8,
Pax9, Paxip1, Pbk, Pbx1, Pbx3, Pcbd1, Pcbp2, Pcdh1, Pcdh7, Pcdh8, Pcdhb1, Pcf11, Pclo, Pcyt1a, Pdcd11, Pdcd2l, Pdcd5, Pdcd6ip, Pdcd7, Pde12, Pde2a, Pde4a, Pde4c, Pdgfa, Pdgfb,
Pdia3, Pdia4, Pdik1l, Pdk1, Pdlim3, Pdpn, Pdrg1, Pds5b, Pdss1, Pdyn, Pdzd7, Pebp1, Pef1, Peli3, Pelp1, Pepd, Per1, Per2, Pet117, Pex26, Pex5l, Pfdn2, Pfkm, Pfn4, Pgam1,
Pgbd5, Pgls, Pgpep1, Pgrmc2, Phb2, Phf12, Phf20, Phf20l1, Phf21a, Phf21b, Phf5a, Phkb, Phrf1, Phyh, Pi4k2a, Pias2, Pibf1, Pigb, Pigc, Pigm, Pigv, Pih1d1, Pih1d2, Pik3ap1, Pik3c3,
Pik3ip1, Pik3r2, Pik3r4, Pik3r5, Pim1, Pim3, Pin1, Pinx1, Pip4k2c, Pip5k1b, Pip5k1c, Pitpna, Pitpnb, Pitpnc1, Pitpnm1, Pitpnm3, Pitx2, Pkdcc, Pkig, Pkp2, Pla2g12a, Pla2g2c, Pla2r1, Plaa, Plbd1,
Plcb2, Plcb3, Plce1, Plekhg2, Plekhg6, Plekhh2, Plg, Plod1, Plod3, Plrg1, Plvap, Plxdc2, Plxnb2, Pmaip1, Pmpcb, Pms2, Pnn, Pnpla6, Poc1a, Podxl, Poldip2, Pole3, Polg, Poli, Polr1b,
Polr1e, Polr2b, Polr2f, Polr2g, Polr2h, Polr2j, Polr3f, Pomc, Pomt1, Pou2f2, Pou3f1, Pou3f2, Pou3f3, Pou4f2, Pou4f3, Pou5f1, Ppat, Ppcs, Ppic, Ppid, Ppif, Ppig, Ppil1, Ppil4, Ppil6,
Ppm1e, Ppm1f, Ppm1g, Ppm1h, Ppp1r12c, Ppp1r13l, Ppp1r14a, Ppp1r15b, Ppp1r16a, Ppp1r1b, Ppp1r7, Ppp1r9b, Ppp2cb, Ppp2r2c, Ppp2r5c, Ppp6c, Ppt1, Ppy, Prap1, Prdm11, Prdm13, Prdm14, Prdm16, Prdm2, Prdm5,
Prdm6, Prdm8, Prdx2, Prdx3, Prex1, Prickle1, Prkab1, Prkaca, Prkar1a, Prkar1b, Prkar2b, Prkca, Prkcsh, Prkdc, Rax, Prkrip1, Prlhr, Prmt5, Prmt7, Prmt8, Prodh, Prodh2, Prom2, Pros1, Prpf18,
Prpf4b, Prr3, Prr5, Prr5l, Prr7, Prrc2b, Prrt1, Prrt4, Prune2, Psd, Psd2, Pskh1, Psma1, Psma4, Psma5, Psma6, Psmb10, Psmb2, Psmc2, Psmd12, Psmd13, Psmd7, Psmd9, Psme3, Psmf1,
Psmg3, Psmg4, Ptar1, Ptbp1, Ptch1, Ptch2, Ptcra, Ptdss1, Ptdss2, Pten, Ptges2, Ptgis, Ptgs1, Pthlh, Ptk2b, Ptms, Ptp4a2, Ptpn11, Ptpn13, Ptpn14, Ptprb, Ptprd, Ptprh, Ptprk, Ptprn2,
Ptpru, Ptprz1, Pth, Ptrh1, Pttg1ip, Pum1, Pura, Purb, Pus10, Pus3, Pus7l, Pwp2, Pwwp2b, Pyroxd1, Pzp2, Qpctl, Qprt, Qrich1, Qrsl1, Qsox1, Qsox2, Qtrt1, Rab11a, Rab11fip3, Rab11fip4, Rab11fip5,
Rab12, Rab21, Rab32, Rab36, Rab3a, Rab40b, Rab5a, Rab8a, Rabac1, Rabep2, Rad1, Rad21, Rad51c, Ralgapa2, Ramp2, Ran, Ranbp10, Ranbp2, Ranbp3, Ranbp6, Rap1b, Rap1gap, Rap2a, Rap2b, Rara,
Rarg, Rars2, Rasa2, Rasgrf1, Rasip1, Rasl10b, Rassf10, Raver1, Rbak, Rbbp6, Rbfox3, Rbl1, Rbl2, Rbm15, Rbm17, Rbm22, Rbm3, Rbm34, Rbm43, Rbm4b, Rbm7, Rbpj, Rbx1, Rcbtb1, Rcor2,
Rdh8, Reep3, Reep6, Rel, Reln, Repin1, Rere, Rest, Rfc2, Rfc5, Rfesd, Rfx1, Rfx3, Rfx4, Rfxank, Rgl2, Rgma, Rgr, Rgs11, Rgs14, Rgs9, Rhbdl3, Rhcg, Rhebl1, Rhpn1,
Rhpn2, Ribc2, Ric3, Rimbp2, Rimbp3, Rims1, Rims2, Rims3, Rims4, Rin1, Rin3, Rint1, Riok1, Riok2, Ripply3, Rlf, Rln3, Rmi1, Rmnd1, Rnf111, Rnf112, Rnf114, Rnf125, Rnf126, Rnf139,
Rnf14, Zfp36, Rnf144b, Rnf145, Rnf217, Rnf220, Rnf32, Rnf34, Rnf38, Rnf4, Rnf40, Rnf41, Rnf5, Rnf7, Rnf8, Rnh1, Rnmt, Romo1, Ropn1, Rora, Rorc, Rpap3, Rpf1, Rpgr, Rph3a,
Rpl14, Rpl18, Rpl21, Rpl22, Rpl22l1, Rpl24, Rpl27, Rpl30, Rpl35a, Rpl36, Rpl37, Rpl38, Rpl41, Rpl6, Rplp2, Rpp14, Rpp25, Rprd1b, Rprml, Rps15a, Rps18, Rps19, Rps19bp1, Rps21, Rps24,
Rps25, Rps29, Rps5, Rps6ka1, Rps9, Rpusd2, Rpusd4, Rragc, Rragd, Rreb1, Rrn3, Rrp1b, Rrs1, Rsad1, Rsbn1, Rsph1, Rsph4a, Rspo4, Rspry1, Rsrc1, Rtbdn, Rtel1, Rtn2, Rtn4, Rtn4rl1,
Rtn4rl2, Rufy1, Rufy4, Rundc1, Rundc3a, Runx3, Rusc1, Rxfp2, Rxra, Rybp, Ryr1, Ryr2, Cabp1, S1pr1, S1pr2, Sack1d, Sack1h, Sacs, Safb, Sall1, Sall3, Sall4, Sap18, Sap30, Sap30bp,
Sar1a, Sass6, Saxo6, Sbk1, Scai, Scamp3, Scamp4, Scamp5, Scap, Scarb1, Scarb2, Scarf2, Scg2, Scg3, Scml2, Scn10a, Scn3a, Scn3b, Scn8a, Scnn1g, Scoc, Scrn2, Scrt1, Scrt2, Sctr,
Scube3, Sdcbp, Sdccag8, Sdha, Sdk2, Sec11a, Sec14l1, Sec14l2, Sec14l3, Sec22a, Sec23b, Sec23ip, Sec61a1, Secisbp2, Secisbp2l, Sema3f, Sema4b, Sema5b, Senp2, Spic, Serpine1, Serpini1, Serpini2, Sertad2, Set,
Setx, Sez6, Sez6l2, Sf3a1, Sf3a3, Sap130, Sf3b4, Sfmbt2, Sfpq, Sfswap, Sfxn2, Sfxn5, Sgms1, Sgpp2, Sgsm1, Sgta, Sh2b2, Sh2d7, Sh3bgr, Sh3bp2, Sh3bp5l, Sh3gl1, Sh3pxd2a, Shank3, Shc3,
Shf, Shisa2, Shkbp1, Shmt2, Shoc2, Shox2, Shpk, Shprh, Shroom3, Siae, Sik1, Sik3, Sin3b, Sipa1l1, Sipa1l3, Siral2, Sirpa, Sirt2, Sirt5, Siva1, Six1, Six2, Six3, Six6, Ska1,
Ski, Skor1, Skor2, Slain2, Slc10a3, Slc11a2, Slc12a5, Slc12a8, Slc15a4, Slc16a3, Slc17a5, Slc17a6, Slc17a7, Slc18a3, Slc19a1, Slc1a1, Slc22a12, Slc24a2, Slc25a1, Slc25a10, Slc25a13, Slc25a14, Slc25a21, Slc25a26, Slc25a35,
Slc25a39, Slc25a4, Slc26a6, Slc26a7, Slc27a1, Slc29a3, Slc29a4, Slc2a1, Slc30a5, Slc31a2, Slc32a1, Slc33a2, Slc35b1, Slc35b2, Slc35b4, Slc35c1, Slc35e1, Slc35f3, Slc35f5, Slc36a1, Slc37a1, Slc37a3, Slc37a4, Slc38a12, Slc38a7,
Slc38a8, Slc39a3, Slc39a4, Slc39a7, Slc43a2, Slc45a3, Slc46a1, Slc4a3, Rft1, Slc5a11, Slc5a5, Slc61a1, Slc6a11, Slc6a5, Slc7a14, Slc8a2, Slc8a3, Slc9a1, Slc9a5, Slc9a9, Slco2b1, Slit1, Smad1, Smad6, Smarca2,
Smarcad1, Smarcal1, Smarcc1, Smarcd1, Smcr8, Smg1, Smg5, Smg6, Smn1, Smndc1, Smpd3, Smpd4, Smu1, Smyd5, Snap25, Snapc2, Snapc5, Sncb, Sned1, Snip1, Snrnp200, Snrnp35, Snrpa, Snrpc, Snrpd2,
Snrpe, Snrpf, Snrpg, Snta1, Sntb1, Snw1, Snx10, Snx11, Snx16, Snx17, Snx3, Snx33, Soat1, Soat2, Socs1, Socs2, Socs3, Socs4, Socs7, Sod1, Sod2, Sod3, Sorbs1, Sorcs3, Sos2,
Sox1, Sox12, Sox14, Sox17, Sox8, Sox9, Sp110, Sp3, Sp4, Sp7, Spaca7, Spag1, Spag16, Spata13, Spata2, Spata20, Spata24, Spata7, Spdef, Spef1, Spef2, Spesp1, Spg7, Sphk2, Spice1,
Spire2, Spo11, Sppl3, Spred3, Spry1, Spry4, Spsb1, Spsb2, Sptlc1, Sptlc3, Src, Srd5a1, Srek1, Srek1ip1, Srf, Srgn, Srl, Srm, Srp19, Srp72, Srp9, Srrm3, Srrm4, Srsf1, Srsf4,
Srsf7, Ssbp1, Ssbp2, Ssbp3, Ssbp4, Ssh3, Ssr2, Sst, Sstr1, Ssu72, St3gal4, St6galnac4, St6galnac5, St8sia3, Stac2, Stam, Stam2, Stard10, Stard6, Stard7, Stc2, Steap2, Stk11ip, Stk17b, Stk25,
Stk32b, Stk4, Stmn1, Stmn2, Stmn3, Ston2, Stox1, Stx11, Stx16, Stx18, Stx2, Stx8, Stxbp2, Stxbp4, Styk1, Styxl1, Sucla2, Sucnr1, Suds3, Sufu, Sugp2, Sult4a1, Supt3, Susd5, Sycp2,
Syn2, Syncrip, Synj1, Syp, Sypl2, Sys1, Syt17, Syt2, Syt3, Syt5, Syt6, Syt7, Syt9, Tac4, Taco1, Taf12, Taf1b, Taf5, Taf8, Taok1, Taok3, Tarbp1, Tarbp2, Tas1r2, Tas1r3,
Tbc1d10b, Tbc1d13, Tbc1d14, Tbc1d15, Tbc1d16, Tbc1d19, Tbc1d22a, Tbc1d30, Tbc1d9, Tbcc, Tbcd, Tbcel, Tbck, Tbk1, Tbl1x, Tbl1xr1, Tbl3, Tbp, Tbx15, Tbx18, Tbx2, Tbx20, Tbx21, Tbx3, Tbx5,
Tcea1, Tcea2, Tcerg1l, Tcf19, Tchh, Tchp, Tcn2, Tcp11, Tctn2, Tctn3, Tef, Tekt1, Tekt2, Tekt3, Tekt4, Terf2, Tet1, Tex10, Tex22, Tex264, Tex9, Tfam, Tfdp2, Tfip11, Tgif1,
Tgm3, Thap11, Thap6, Thbs3, Thg1l, Thnsl1, Thoc1, Thoc3, Thop1, Thtpa, Thumpd1, Thumpd3, Thy1, Tigd4, Timeless, Timm10, Timm22, Timm44, Timm8b, Timp2, Tirap, Tjp1, Tle3, Tlr4, Tm2d3,
Tm9sf1, Tm9sf2, Tm9sf4, Tmc7, Tmc8, Tmco1, Tmco4, Tmed10, Tmed2, Tmed4, Tmed9, Tmeff2, Tmem101, Tmem106a, Tmem106b, Tmem107, Tmem109, Tmem115, Tmem120b, Tmem121, Tmem126a, Tmem126b, Tmem127, Tmem131, Tmem132b,
Tmem132c, Tmem132e, Tmem134, Tmem143, Tmem145, Tmem150c, Tmem151b, Tmem154, Tmem167b, Tmem17, Tmem174, Tmem177, Tmem179, Tmem183a, Tmem184c, Tmem185b, Tmem198, Tmem200c, Tmem203, Tmem208, Tmem216, Tmem218, Tmem220, Tmem223, Tmem232,
Tmem33, Tmem39a, Tmem40, Tmem43, Tmem51, Tmem53, Tmem54, Tmem86b, Tmod2, Tmpo, Tmppe, Tmprss13, Tmprss7, Tmub1, Tmx1, Tnfrsf1a, Tnfrsf8, Tnfrsf9, Tnfsf13, Tnks, Tnni3k, Tnp1, Tnpo2, Tnpo3, Tnr,
Tnrc6a, Tns3, Tob1, Tob2, Tom1, Tomm22, Tomm5, Tonsl, Tor1b, Tor2a, Tpk1, Tpm3, Tpp1, Tpp2, Tppp, Tpr, Tpra1, Tprkb, Tprn, Tpt1, Tra2a, Tradd, Trak1, Trappc3, Trappc5,
Trappc6a, Trappc9, Trh, Triap1, Trim26, Trim27, Trim31, Trim33, Trim56, Trim61, Trim66, Trim67, Trim7, Trim8, Trim9, Trio, Trip12, Trmt1, Trmt112, Trmt2a, Trmt61a, Trnt1, Trpc3, Trpc7, Trpm3,
Trpv1, Tsc1, Tsc22d4, Tsen54, Tshr, Tsks, Tsku, Tsnax, Tsnaxip1, Tspan33, Tspyl1, Tsr2, Tssc4, Tssk6, Ttk, Ttc13, Ttc19, Ttc21a, Ttc22, Ttc29, Ttc34, Ttc39b, Ttc8, Ttc9, Ttc9b,
Ttf1, Tti1, Ttll13, Ttll3, Ttll4, Ttll5, Ttll9, Tuba1a, Tuba1c, Tubb2a, Tubb3, Tubb6, Tube1, Tubg2, Tufm, Tulp3, Tulp4, Tusc3, Txndc17, Txndc5, Txnl4a, Txnrd2, Txnrd3, Tymp, Tyro3,
Tysnd1, Tyw1, U2af2, Uba3, Ubac1, Ubb, Ube2e1, Ube2g1, Ube2m, Ube2n, Ube2q1, Ube2ql1, Ube4b, Ubfd1, Uba52, Ubl4b, Ubl7, Ubn2, Ubqln4, Ubr2, Ubr4, Ubr7, Ubxn1, Ubxn10, Ubxn11,
Ubxn4, Uchl1, Uck2, Ucn, Ufc1, Ufm1, Unc13a, Unc13b, Unc50, Unc5a, Upp1, Uqcrc2, Urm1, Urod, Use1, Uso1, Usp16, Usp2, Usp20, Usp30, Usp38, Usp4, Usp8, Uspl1, Utp23,
Uxs1, Vac14, Vamp3, Vamp4, Vat1, Vat1l, Vax2, Vcpip1, Vegfc, Vgf, Vim, Vip, Vma21, Vma22, Vps11, Vps16, Vps18, Vps33a, Vps41, Vps4b, Vps52, Vps72, Vps8, Vrk1, Vrk3,
Vrtn, Vstm2l, Vtn, Vwa1, Vwa3a, Vwa5b1, Vwc2l, Vwf, Wars2, Wasf1, Wasf2, Wbp2, Wdfy2, Wdpcp, Wdr11, Wdr17, Wdr19, Wdr24, Wdr36, Wdr38, Wdr43, Wdr46, Wdr47, Wdr48, Wdr5,
Wdr53, Wdr7, Wdr74, Wdr90, Wee1, Wfdc1, Whrn, Wipf2, Wiz, Wnt10a, Wnt10b, Wnt2b, Wnt6, Wnt7b, Wnt9a, Wrap53, Wsb2, Wt1, Wwc1, Wwp2, Xcr1, Xirp1, Xkr4, Xkr7, Xpnpep3,
Xpo5, Xrcc1, Rad51, Xrn1, Xrn2, Xylb, Xylt1, Yars2, Yeats4, Yif1a, Yipf3, Yipf5, Yod1, Ypel5, Ythdf3, Ywhae, Ywhaz, Yy2, Zbed6, Zbtb10, Zbtb11, Zbtb17, Zbtb32, Zbtb40, Zbtb41,
Zbtb43, Zbtb49, Zbtb7a, Zbtb7c, Zbtb9, Zc3h12a, Zc3h13, Zc3h14, Zc3h15, Zc3h18, Zc3h4, Zc3hc1, Zcchc7, Zdhhc1, Zdhhc14, Zdhhc22, Zfand2a, Zfand3, Zfat, Zfp2, Zfp28, Zfp37, Zfp512b, Zfp64, Zfp90,
Zfpm1, Zfyve16, Zfyve27, Zfyve28, Zic1, Zic2, Zic4, Zkscan2, Zmiz1, Zmym6, Zmynd10, Zmynd12, Zmynd19, Znrf1, Znrf3, Znrf4, Zranb1, Zscan18, Zscan22, Zxdc, Zyx
